Gene set: hsa-miR-199a-3p
Species: Homo sapiens
Database: Harmonizome dataset TargetScan Predicted Nonconserved microRNA Targets
Link: http://www.targetscan.org/cgi-bin/targetscan/vert_70/targetscan.cgi?mirg=hsa-miR-199a-3p
Set type: microRNA
Association: target gene-microRNA associations predicted using nonconserved miRNA seed sequences
Measurement: association by computational motif search

Genes (214):
RP1, PCDH11X, PTGR2, ADAM22, APLF, SLC44A5, FDX1, GORAB, RUFY4, PROSER1, YES1, DNHD1, WFDC8, AMZ2, GPAT3, KCNAB1, MS4A7, CDNF, NRBP2, CD1C, PTPRZ1, NLRP1, CYB5R4, LPAR5, RAPGEF4,
ZNF227, RNFT1, TMEM107, MAB21L3, UBQLN1, NRIP1, DPYD, TCAF2, PCDH7, SYNPO2, PIGB, TMEM220, EPG5, SGK2, UBR2, GIP, ADTRP, WDR36, HSF5, MEDAG, NF1, DOLPP1, FCGR3A, FCGR3B, STARD9,
SPIRE1, MYO5B, CTNNA2, TWNK, PIP5K1B, PIGA, NCOA4, CETN3, ZNF174, FGFR1OP2, EOGT, MTARC1, CCDC88C, SRD5A3, SPG7, SH3GLB1, COG7, UTP20, KIF5C, KLLN, TESMIN, EPHA1, ERO1A, HSDL1, CYP1B1,
EFCAB13, GPR37, IMP3, SLC25A46, ZSCAN30, ATP6V1C2, NINL, ZNF81, FAM234B, RAB3D, DSCC1, TMEM106B, SUSD3, VLDLR, TMED5, TAF2, CCSAP, HVCN1, PRKCI, CHMP5, DARS1, CISD2, TCIM, SRP19, TAFA4,
THAP2, KAZN, DPAGT1, FAXC, C19orf12, ZCCHC17, KHDC4, CCNY, PCDHB12, TM2D2, PRKCB, EIF1AX, RUNDC1, FLVCR1, SETD4, VPS33A, ARHGAP21, RAD9A, SEMA3C, SSX2, SSX7, SLC4A5, CYP24A1, SMIM8, PTPRC,
UBXN2B, SSX2B, GCSH, KCNH2, SEPTIN14, IMMT, LINC02872, DOK5, MRFAP1, ZNF441, CLDN8, JAGN1, CNEP1R1, PLEKHA3, OPN5, GCNT2, ZDHHC11, KCTD7, KCNJ13, OGFRL1, DIMT1, FAM20B, ARG2, PTER, HAT1,
DNAJA4, MB21D2, FAM110C, WHAMM, AGL, ERAP1, NTNG1, ZNF776, TBC1D12, SPMIP2, ASAP2, RABGGTB, NTRK2, BCAR3, ZNF71, NIBAN1, PLIN1, SLC16A12, TEPSIN, CLEC12B, ZBTB10, UPF2, SLFN11, USP25, TENT5D,
SLC38A1, ZC3H14, GLT8D2, GPR160, GPLD1, GPATCH3, MUC7, TMPRSS4, SYT16, PHKA1, BCL2L13, THAP9, MAP3K4, GATC, PDE3B, BPIFC, DSC2, IPCEF1, SPRED1, USP8, PALM2AKAP2, HEMK2, TRIM5, OSTM1, TRIM4,
KIF3A, PCLO, C9orf72, EMCN, MYOZ2, KDM3A, FLG2, IL13RA1, COG5, SFTPB, SAMTOR, MAN1A2, SLC46A2, SLC22A15
